presynaptic active zone cytoplasmic component (GO:0098831)
Homo sapiens, miEAA, GO Annotations indirect mature

microRNAs (63):
hsa-miR-939-5p, hsa-miR-3150a-3p, hsa-miR-541-5p, hsa-miR-122-5p, hsa-miR-744-5p, hsa-miR-6825-5p, hsa-miR-4430, hsa-miR-3943, hsa-miR-525-3p, hsa-miR-3652, hsa-miR-3974, hsa-miR-147a, hsa-miR-6792-3p, hsa-miR-6791-5p, hsa-miR-1267, hsa-miR-367-5p, hsa-miR-5090, hsa-miR-6787-5p, hsa-miR-331-3p, hsa-miR-4433a-5p, hsa-miR-8089, hsa-miR-92a-3p, hsa-miR-615-3p, hsa-miR-524-3p, hsa-miR-4539,
hsa-miR-6826-3p, hsa-miR-4667-5p, hsa-miR-375-3p, hsa-let-7b-5p, hsa-miR-1908-5p, hsa-miR-128-3p, hsa-miR-4652-3p, hsa-miR-4700-5p, hsa-miR-6775-5p, hsa-miR-504-3p, hsa-miR-212-5p, hsa-miR-4423-5p, hsa-miR-3679-3p, hsa-miR-1260b, hsa-miR-1224-3p, hsa-miR-1260a, hsa-miR-26b-5p, hsa-miR-3141, hsa-miR-432-5p, hsa-miR-221-3p, hsa-miR-1343-5p, hsa-miR-409-3p, hsa-miR-6501-5p, hsa-miR-6852-5p, hsa-miR-1225-3p,
hsa-miR-6763-5p, hsa-miR-5196-3p, hsa-miR-3135b, hsa-miR-744-3p, hsa-miR-4292, hsa-miR-663a, hsa-miR-3175, hsa-miR-143-5p, hsa-miR-505-5p, hsa-miR-136-5p, hsa-miR-4691-5p, hsa-miR-6818-5p, hsa-miR-6799-5p
